# posttranscriptional gene silencing by RNA

Organism: Mus musculus
Source: miEAA, miRPathDB GO Biological process mature

microRNAs (3):
- mmu-miR-374b-5p
- mmu-miR-369-3p
- mmu-miR-874-3p
